promoter-enhancer loop anchoring activity
Mus musculus, Gene Ontology annotations

Bridging together two cis-regulatory elements, colloquially referred to as promoters and/or enhancers, holding two loop anchors together to maintain a chromatin loop.

Identifier: GO:0140585
Synonyms: enhancer-promoter loop anchoring activity
Parent terms: is a chromatin loop anchoring activity
Aspect: molecular function
Evidence codes: IDA direct assay; IEA electronic annotation; IMP mutant phenotype; ISO sequence orthology; ISS sequence or structural similarity

Genes annotated directly (6):
- Ahdc1 (AT hook, DNA binding motif, containing 1): enables, ISS; IEA; ISO
- Msl2 (MSL complex subunit 2): enables, IMP PMID:38030723
- Pcbp2 (poly(rC) binding protein 2): enables, ISO
- Ruvbl2 (RuvB-like AAA ATPase 2): enables, IEA
- Zic1 (zinc finger protein of the cerebellum 1): enables, IDA PMID:21211521
- Zic2 (zinc finger protein of the cerebellum 2): enables, IDA PMID:21211521
